microRNA set: synaptobrevin 2-SNAP-25-syntaxin-1a-complexin II complex (GO:0070033)
Species: Rattus norvegicus
Database: miEAA, GO Annotations indirect mature

microRNAs (8):
- rno-miR-24-3p
- rno-miR-29c-3p
- rno-miR-29a-3p
- rno-miR-497-5p
- rno-miR-146a-5p
- rno-miR-29b-3p
- rno-miR-128-3p
- rno-miR-298-5p
